Organism: Xenopus laevis
Source: Alliance of Genome Resources disease annotations
Evidence codes: IEA electronic annotation

Associated genes (2):
- spint2.L (serine peptidase inhibitor, Kunitz type, 2 L homeolog): implicated via orthology, IEA based on SPINT2 (Hsa)
- spint2.S (serine peptidase inhibitor, Kunitz type, 2 S homeolog): implicated via orthology, IEA based on SPINT2 (Hsa)

Disease: congenital secretory sodium diarrhea 3
A secretory diarrhea that has material basis in homozygous or compound heterozygous mutation in the SPINT2 gene on chromosome 19q13.
Identifier: DOID:0060781
Synonyms: congenital secretory sodium diarrhea 3, syndromic; congenital secretory sodium diarrhea 3, with or without other congenital anomalies; congenital secretory sodium diarrhoea 3; congenital secretory sodium diarrhoea 3 syndromic; congenital secretory sodium diarrhoea 3 with or without other congenital anomalies; congenital sodium diarrhea
Parent terms: is a secretory diarrhea; is a autosomal recessive disease; is a congenital diarrhea; is a inherited metabolic disorder; is a Multiple Abnormalities
